# metabolic dysfunction-associated steatohepatitis

Organism: Xenopus tropicalis
Source: Alliance of Genome Resources disease annotations
Evidence codes: IEA electronic annotation

A metabolic dysfunction-associated steatotic liver disease characterized by the presence of inflammation with hepatocyte injury such as ballooning, with or without fibrosis.

Associated genes (60):
- acaca (acetyl-CoA carboxylase alpha): marker via orthology, IEA based on Acaca (Rno)
- acer3 (alkaline ceramidase 3): marker via orthology, IEA based on ACER3 (Hsa)
- adipor2 (adiponectin receptor 2): marker via orthology, IEA based on Adipor2 (Rno)
- adra2a (adrenoceptor alpha 2A): marker via orthology, IEA based on ADRA2A (Hsa)
- amfr (autocrine motility factor receptor): implicated via orthology, IEA based on Amfr (Mmu)
- apoa1 (apolipoprotein A-I): implicated via orthology, IEA based on APOA1 (Hsa) | marker via orthology, IEA based on Apoa1 (Rno)
- atg12 (autophagy related 12): marker via orthology, IEA based on Atg12 (Rno)
- atg5 (autophagy related 5): marker via orthology, IEA based on Atg5 (Rno)
- atg7 (autophagy related 7): marker via orthology, IEA based on Atg7 (Rno)
- birc2 (baculoviral IAP repeat containing 2): marker via orthology, IEA based on BIRC3 (Hsa)
- bnip3l (BCL2/adenovirus E1B 19kDa interacting protein 3-like): marker via orthology, IEA based on Bnip3l (Rno)
- bpi (bactericidal permeability increasing protein (provisional)): marker via orthology, IEA based on Lbp (Rno)
- bpi5 (bactericidal permeability increasing protein 5): marker via orthology, IEA based on Lbp (Rno)
- bpil (bactericidal permeability increasing protein like): marker via orthology, IEA based on Lbp (Rno)
- ccl5 (chemokine (C-C motif) ligand 5): marker via orthology, IEA based on CCL5 (Hsa)
- cd68 (CD68 molecule): marker via orthology, IEA based on CD68 (Hsa); IEA based on Cd68 (Rno)
- cldn1 (claudin 1): marker via orthology, IEA based on CLDN1 (Hsa), Cldn1 (Rno)
- col1a1 (collagen, type I, alpha 1): marker via orthology, IEA based on Col1a1 (Rno)
- cpt1a (carnitine palmitoyltransferase 1A): marker via orthology, IEA based on Cpt1a (Rno)
- cxcl10 (C-X-C motif chemokine ligand 10): marker via orthology, IEA based on CXCL10 (Hsa)
- cxcl9 (C-X-C motif chemokine ligand 9): marker via orthology, IEA based on CXCL10 (Hsa)
- cyp27a1 (cytochrome P450 family 27 subfamily A member 1 gene 1): marker via orthology, IEA based on CYP27A1 (Hsa)
- cyp27a1.2 (cytochrome P450 family 27 subfamily A member 1 gene 2): marker via orthology, IEA based on CYP27A1 (Hsa)
- cyp27a1.3 (cytochrome P450 family 27 subfamily A member 1 gene 3): marker via orthology, IEA based on CYP27A1 (Hsa)
- cyp7a1 (cytochrome P450 family 7 subfamily A member 1): marker via orthology, IEA based on CYP7A1 (Hsa), Cyp7a1 (Rno)
- gpbar1 (G protein-coupled bile acid receptor 1): marker via orthology, IEA based on Gpbar1 (Rno)
- hspa5 (heat shock protein family A (Hsp70) member 5): marker via orthology, IEA based on Hspa5 (Rno)
- htr2b (5-hydroxytryptamine (serotonin) receptor 2B, G protein-coupled): implicated via orthology, IEA based on HTR2B (Hsa)
- il10 (interleukin 10): marker via orthology, IEA based on Il10 (Rno) | implicated via orthology, IEA based on IL10 (Hsa)
- il6 (interleukin 6): implicated via orthology, IEA based on IL6 (Hsa) | marker via orthology, IEA based on Il6 (Rno)
- irf5 (interferon regulatory factor 5): marker via orthology, IEA based on IRF5 (Hsa)
- krt18 (keratin 18, type I, gene 1): marker via orthology, IEA based on KRT18 (Hsa), Krt18 (Rno); IEA based on KRT18 (Hsa) | implicated via orthology, IEA based on Krt18 (Mmu)
- lepr (leptin receptor): implicated via orthology, IEA based on LEPR (Hsa); IEA based on Lepr (Rno)
- LOC100490663 (receptor-interacting serine/threonine-protein kinase 2): marker via orthology, IEA based on RIPK3 (Hsa)
- LOC100494743 (intercellular adhesion molecule 5): marker via orthology, IEA based on ICAM1 (Hsa)
- LOC100494903 (intercellular adhesion molecule 5): marker via orthology, IEA based on ICAM1 (Hsa)
- mc4r (melanocortin 4 receptor): implicated via orthology, IEA based on Mc4r (Mmu)
- mlxipl (MLX interacting protein like): marker via orthology, IEA based on Mlxipl (Rno)
- nfe2l2 (NFE2 like bZIP transcription factor 2): marker via orthology, IEA based on Nfe2l2 (Rno)
- nfkb1 (nuclear factor of kappa light polypeptide gene enhancer in B-cells 1): marker via orthology, IEA based on Nfkb1 (Rno)
- nos2 (nitric oxide synthase 2): marker via orthology, IEA based on Nos2 (Rno)
- nox4 (NADPH oxidase 4): marker via orthology, IEA based on Nox4 (Rno)
- nr1h4 (nuclear receptor subfamily 1 group H member 4): marker via orthology, IEA based on NR1H4 (Hsa), Nr1h4 (Rno)
- nwd1 (NACHT and WD repeat domain containing 1): implicated via orthology, IEA based on Nwd1 (Mmu)
- pck1 (phosphoenolpyruvate carboxykinase 1): marker via orthology, IEA based on Pck1 (Rno)
- pdgfrb (platelet-derived growth factor receptor, beta polypeptide): marker via orthology, IEA based on Pdgfrb (Rno)
- ripk3l (receptor interacting serine/threonine kinase 3-like, gene 1): marker via orthology, IEA based on RIPK3 (Hsa)
- ripk3l.2 (receptor interacting serine/threonine kinase 3-like, gene 2): marker via orthology, IEA based on RIPK3 (Hsa)
- scd (stearoyl-CoA desaturase (delta-9-desaturase)): marker via orthology, IEA based on Scd (Rno)
- serpinf1 (serpin peptidase inhibitor, clade F (alpha-2 antiplasmin, pigment epithelium derived factor), member 1): implicated via orthology, IEA based on SERPINF1 (Hsa)
- smad4 (SMAD family member 4): marker via orthology, IEA based on SMAD4 (Hsa)
- sod1 (superoxide dismutase 1): marker via orthology, IEA based on Sod1 (Rno)
- sod2 (superoxide dismutase 2): implicated via orthology, IEA based on SOD2 (Hsa) | marker via orthology, IEA based on Sod2 (Rno)
- sphk2 (sphingosine kinase 2): implicated via orthology, IEA based on sphk2 (Dre)
- srebf1 (sterol regulatory element binding transcription factor 1): marker via orthology, IEA based on Srebf1 (Rno)
- timp1 (TIMP metallopeptidase inhibitor 1): marker via orthology, IEA based on Timp1 (Rno)
- tnf (tumor necrosis factor): marker via orthology, IEA based on Tnf (Rno)
- ulk1 (unc-51 like autophagy activating kinase 1): marker via orthology, IEA based on Ulk1 (Rno)
- vwf (von Willebrand factor): marker via orthology, IEA based on VWF (Hsa)
- XB5857568 (provisional ortholog of apolipoprotein A1): implicated via orthology, IEA based on APOA1 (Hsa) | marker via orthology, IEA based on Apoa1 (Rno)

Identifier: DOID:0080547
Synonyms: MASH; NASH; non-alcoholic steatohepatitis; nonalcoholic steatohepatitis
Parent terms: is a metabolic dysfunction-associated steatotic liver disease
